Set: hipk2
Organism: Homo sapiens
Source: Harmonizome dataset GeneRIF Biological Term Annotations
Set type: biological term
Association: gene-biological term associations from literature-supported statements describing functions of genes
Measurement: association by literature curation
homeodomain interacting protein kinase 2. This gene encodes a conserved serine/threonine kinase that is a member of the homeodomain-interacting protein kinase family. The encoded protein interacts with homeodomain transcription factors and many other transcription factors such as p53, and can function as both a corepressor and a coactivator depending on the transcription factor and its subcellular localization. Multiple transcript variants encoding different isoforms have been found for this gene. [provided by RefSeq, Nov 2011] (NCBI Entrez Gene Database, 28996)

Genes (47):
- APP (amyloid beta precursor protein)
- ATM (ATM serine/threonine kinase)
- ATR (ATR checkpoint kinase)
- BRAF (B-Raf proto-oncogene, serine/threonine kinase)
- CBX4 (chromobox 4)
- CDK1 (cyclin dependent kinase 1)
- CDKN1A (cyclin dependent kinase inhibitor 1A)
- CREB1 (cAMP responsive element binding protein 1)
- CTBP1 (C-terminal binding protein 1)
- DCAF7 (DDB1 and CUL4 associated factor 7)
- EP300 (EP300 lysine acetyltransferase)
- FBXO3 (F-box protein 3)
- FHL2 (four and a half LIM domains 2)
- HIF1A (hypoxia inducible factor 1 subunit alpha)
- HIPK1 (homeodomain interacting protein kinase 1)
- HIPK2 (homeodomain interacting protein kinase 2)
- IL4 (interleukin 4)
- ITGB4 (integrin subunit beta 4)
- LGALS3 (galectin 3)
- MAP3K1 (mitogen-activated protein kinase kinase kinase 1)
- MDM2 (MDM2 proto-oncogene)
- MECP2 (methyl-CpG binding protein 2)
- MIR27A (microRNA 27a)
- MT2A (metallothionein 2A)
- MYCN (MYCN proto-oncogene, bHLH transcription factor)
- PAX6 (paired box 6)
- PIN1 (peptidylprolyl cis/trans isomerase, NIMA-interacting 1)
- PML (PML nuclear body scaffold)
- PPM1D (protein phosphatase, Mg2+/Mn2+ dependent 1D)
- PTGS2 (prostaglandin-endoperoxide synthase 2)
- RANBP9 (RAN binding protein 9)
- RUNX1 (RUNX family transcription factor 1)
- SENP1 (SUMO specific peptidase 1)
- SIAH1 (siah E3 ubiquitin protein ligase 1)
- SIRT1 (sirtuin 1)
- SKI (SKI proto-oncogene)
- SRC (SRC proto-oncogene, non-receptor tyrosine kinase)
- SRSF3 (serine and arginine rich splicing factor 3)
- STAT6 (signal transducer and activator of transcription 6)
- SUMO1 (small ubiquitin like modifier 1)
- TCF3 (transcription factor 3)
- TP53 (tumor protein p53)
- TP53INP1 (tumor protein p53 inducible nuclear protein 1)
- TP73 (tumor protein p73)
- VIM (vimentin)
- WSB1 (WD repeat and SOCS box containing 1)
- ZBTB4 (zinc finger and BTB domain containing 4)
